basal cortex (GO:0045180)
Mus musculus, miEAA, GO Annotations indirect mature

microRNAs (21):
mmu-miR-1896 mmu-miR-3064-5p mmu-miR-1981-5p mmu-miR-3083-5p mmu-miR-9-5p mmu-miR-3094-5p mmu-miR-129-2-3p mmu-miR-3473b mmu-miR-3110-5p mmu-miR-3085-3p mmu-miR-677-5p mmu-miR-205-5p mmu-miR-15a-5p mmu-miR-223-3p mmu-miR-5125 mmu-miR-150-5p mmu-miR-340-5p mmu-miR-1971 mmu-miR-377-3p mmu-miR-5127 mmu-miR-129-1-3p
